Organism: Homo sapiens
Source: Harmonizome dataset NURSA Protein-Protein Interactions
Set type: interacting protein
Association: protein-protein associations by co-occurrence of proteins in complexes recovered using IP-MS
Measurement: protein complex by immuno-precipitation followed by mass spectrometry

Genes (3):
LARP7, HEXIM1, CCNT1

Gene list: CDK9
cyclin-dependent kinase 9. The protein encoded by this gene is a member of the cyclin-dependent protein kinase (CDK) family. CDK family members are highly similar to the gene products of S. cerevisiae cdc28, and S. pombe cdc2, and known as important cell cycle regulators. This kinase was found to be a component of the multiprotein complex TAK/P-TEFb, which is an elongation factor for RNA polymerase II-directed transcription and functions by phosphorylating the C-terminal domain of the largest subunit of RNA polymerase II. This protein forms a complex with and is regulated by its regulatory subunit cyclin T or cyclin K. HIV-1 Tat protein was found to interact with this protein and cyclin T, which suggested a possible involvement of this protein in AIDS. [provided by RefSeq, Jul 2008] (NCBI Entrez Gene Database, 1025)
Link: http://www.ncbi.nlm.nih.gov/gene/1025
